# negative regulation of phosphatase activity

Organism: Gallus gallus
Source: Gene Ontology annotations
Aspect: biological process
Evidence codes: ISS sequence or structural similarity

Any process that decreases the rate or frequency of phosphatase activity. Phosphatases catalyze the hydrolysis of phosphoric monoesters, releasing inorganic phosphate.

Genes annotated directly (1):
- CHP1 (calcineurin like EF-hand protein 1): involved in, ISS

Identifier: GO:0010923
Parent terms: is a regulation of phosphatase activity; is a negative regulation of dephosphorylation; is a negative regulation of hydrolase activity
